# anterograde neuronal dense core vesicle transport

Organism: Caenorhabditis elegans
Source: Gene Ontology annotations
Aspect: biological process
Evidence codes: IMP mutant phenotype; NAS non-traceable author statement

The directed movement of substances in neuronal dense core vesicles along axonal microtubules towards the presynapse.

Genes annotated directly (3):
- cdka-1 (Cyclin-dependent kinase 5 activator 1): involved in, NAS PMID:22699897
- dhc-1 (Dynein heavy chain, cytoplasmic): involved in, IMP (occurs in DB neuron; occurs in dendrite) PMID:22699897
- cdk-5 (Cyclin-dependent-like kinase 5): involved in, NAS PMID:22699897

Complexes and other annotated entities (1):
- Cyclin-dependent protein kinase 5 holoenzyme complex: involved in, NAS PMID:22699897

Identifier: GO:1990048
Synonyms: anterograde dense core granule trafficking; anterograde dense core granule transport
Parent terms: is a anterograde axonal transport; is a vesicle transport along microtubule; is a dense core granule cytoskeletal transport
